Fibroblast growth factor binding protein family (FGFBP)
Homo sapiens, HGNC gene groups

Fibroblast growth factor binding proteins (FGFBPs) affect a plethora of biological processes by modulating the actions of FGF ligands. Three paralogous genes encoding FGFBPs (FGFBP1, FGFBP2 and FGFBP3) are present in humans and other species. Rodents, however, are an exception to this as they lack an FGFBP2 gene locus. Additionally, FGFBP2 is produced in lymphoid tissues, where it appears to modulate immune responses. Despite the evolutionary divergence of these three genes, FGFBPs are highly homologous across species. Each contains a signal sequence for secretion as well as binding sites for heparin and FGF ligands. These structural features allow FGFBPs to reversibly bind and increase the bioavailability of FGF ligands. FGFBPs are presumed to augment signaling by chaperoning FGFs through the ECM to FGFRs. References: PMID:29902550.

Identifier: HGNC group 3796

Members (3):
- FGFBP1 (fibroblast growth factor binding protein 1)
- FGFBP2 (fibroblast growth factor binding protein 2)
- FGFBP3 (fibroblast growth factor binding protein 3)
